Pathway: Gluconeogenesis
Species: Rattus norvegicus
Database: PathWhiz, Enrichment Map gene sets
Identifier: PW000152
Note: members projected from human orthologs

Genes (19):
- Aldoa (aldolase, fructose-bisphosphate A)
- Bpgm (bisphosphoglycerate mutase)
- Eno1 (enolase 1)
- Fbp1 (fructose-bisphosphatase 1)
- G6pc1 (glucose-6-phosphatase catalytic subunit 1)
- Galm (galactose mutarotase)
- Gpi (glucose-6-phosphate isomerase)
- Hk2 (hexokinase 2)
- Mdh2 (malate dehydrogenase 2)
- Mpc1 (mitochondrial pyruvate carrier 1)
- Pank1 (pantothenate kinase 1)
- Pc (pyruvate carboxylase)
- Pck1 (phosphoenolpyruvate carboxykinase 1)
- Pgam2 (phosphoglycerate mutase 2)
- Pgm1 (phosphoglucomutase 1)
- Slc25a11 (solute carrier family 25 member 11)
- Slc2a2 (solute carrier family 2 member 2)
- Slc37a4 (solute carrier family 37 member 4)
- Tpi1l2 (triosephosphate isomerase 1 like 2)
